Samd10
Mus musculus, miEAA, miRTarBase mature

microRNAs (2):
mmu-miR-7b-5p, mmu-miR-181a-5p
